# TCF21 (transcription factor 21)

Organism: Homo sapiens
Source: ChEA3 tissue library, hematopoietic
Content: genes co-expressed with the factor in samples of this tissue

Co-expressed genes (300):
RP11-153M3.1, SPIRE2, ZNF665, BTNL9, MRPS21P7, CFAP206, ACOXL, MRPS21P8, GNB5, PLPP2, RP11-231E6.3, CA5A, GHR, MLANA, MAPDA, TCF23, SBK1, H3C6, SAMD5, DAPK2, RIMS2, MDS2, OPRD1, KCNJ5, CFAP74,
KSR2, SBSPON, SRRM4, N4BP2L2, SYNPO2L, RP11-617J18.1, PDLIM3, CREG2, TRIM46, RFX2, RERG, CAMK2B, SSTR2, FAM3A, SCIN, RP3-453I5.2, TFAP4, FRMPD3, MARVELD3, CFAP221, HYPK, HAMP, GABRA3, ARHGEF15, MLPH,
EML1, PDP2, CHST6, PCDHB1, SULT2A1, CD300LG, TACC2, WTIP, USHBP1, DOCK8-AS1, CCNI2, PRELP, MOGAT3, GGT6, MGAT4C, MYCBPAP, SLC60A2P1, SLITRK2, SHISA9, MAB21L3, ATP6V0D2, RP11-229P13.2, TMEM134, CTC-281F24.3, KLK10,
DNAH7, C5AR2, C3orf70, ZNF713, KIR3DX1, SLC24A2, NIM1K, FBXO27, EYS, PTPN3, PRKN, LYRM7, KCNE4, PALMD, ZNF33CP, NRXN3, PPARG, PDE4C, SEC14L6, IYD, SPATA17, RPLP0P2, GREB1, MYH7B, TLCD2,
ZNF382, SPATA6L, OR7E94P, PLXDC1, PLA2G4C, UBE2Q2P1, CATSPERG, HERC2P8, MAS1, ZNF716, RNF207, HERC2P5, P2RX5-TAX1BP3, RP11-286N22.8, ZNF554, AC005086.3, NFASC, A2ML1, SCRG1, ZBTB8B, SLC16A7, TTC22, AC016712.1, NPFFR1, KLC3,
AFMID, MYO15A, EFCAB12, STAC2, DMWD, RP1-34L19.1, COPA, RGS9, RAET1E, ZNF99, CTB-159G17.4, HECW2, OR6C73P, RWDD1, RP11-58E21.1, MOBP, DACT3, KB-1980E6.2, RP11-468N14.3, TUBB4A, AP000351.4, CFAP54, NSG1, RP11-144A16.4, RBMY2XP,
RP11-564H18.1, POPDC1, C2orf92, KIRREL3, RP11-627K11.5, FXYD6P3, CH17-184J24.5, IGHVII-62-1, AC087651.1, AC005042.1, AC006499.9, AC007322.5, AC008622.1, AC008641.1, AC011380.1, AC012363.1, AC016734.1, AC018902.1, AC022210.1, AC026449.1, AC055866.1, AC069499.1, AC073130.2, AC091304.1, AC098784.1,
AC104581.1, AC105009.1, AC126407.1, AL049872.1, AL138751.1, AL158839.1, AL356135.1, AP001888.1, CR759815.1, CR847794.1, CT476828.15, CT476828.7, CT476828.8, CTD-2031P19.4, GU182354.5, GU182358.3, HCG19P, IGHD1-1, IGHD1-14, IGHD1-20, IGHD1-26, IGHD1-7, IGHD1OR15-1A, IGHD1OR15-1B, IGHD2-21,
IGHD4-11, IGHD4-17, IGHD4-23, IGHD4-4, IGHD4OR15-4A, IGHD4OR15-4B, IGHD5-12, IGHD5-18, IGHD5-24, IGHD5-5, IGHD5OR15-5A, IGHD5OR15-5B, IGHD6-13, IGHD6-19, IGHD6-25, IGHD6-6, IGHD7-27, IGHV1OR16-2, IGHVIII-22-2, KRT18P53, NMTRS-TGA3-1, RP1-66C13.2, RP11-145M9.2, RP11-157B13.10, RP11-23E10.5,
RP11-324E6.8, RP11-395E19.5, RP11-432M8.4, RP11-435I10.6, RP11-467N20.8, RP11-552E4.4, RP6-166C19.17, RP6-166C19.18, RP6-166C19.20, RP6-166C19.23, RPL41P5, TRBD1, TRDD1, TRDD2, TRDD3, TSPY16P, USP9YP22, USP9YP24, WI2-1043J20.1, RP1-202I21.3, GS1-388B5.8, RP11-17E15.1, RP11-529J17.5, TSPY21P, RP11-483E23.12,
RP11-536P16.11, CT47A6, AC087499.8, AC063956.1, AC063956.2, CTD-2057D4.2, RP11-105L10.1, RP11-507A3.1, RP13-177J6.1, RP13-177J6.2, TRAPPC2P9, RP1-37N7.7, ELOCP13, AC010154.2, CTD-2579N5.4, CYP3A137P, RP11-42I10.3, TSPY18P, TSPY19P, RP5-1193P9.2, RP11-485B17.12, KRTAP9-11P, TAS2R14, MTND4P16, GU182354.3,
CH17-223I5.7, DUX4L12, RP4-608O15.3, AC006335.10, RP11-1236K1.11, RP11-790L1.3, KRTAP5-14P, AL135842.1, RP11-492L8.1, KSR1P1, CTB-147N14.7, TMEM130, RBM22P7, RPS27AP14, RP6-166C19.12, RP6-166C19.13, RP6-166C19.15, RP6-166C19.16, RP6-166C19.19, RP6-166C19.21, PRAMEF28P, MTND1P1, REXO1L4P, RP11-568A7.1, OR7A18P
